Set: MP:0005348 increased T cell proliferation
Species: Mus musculus
Database: Enrichr library MGI Mammalian Phenotype 2017
Set type: genes associated with a phenotype

Genes (85):
- Aire (autoimmune regulator)
- Arhgef1 (Rho guanine nucleotide exchange factor 1)
- B3gnt2 (UDP-GlcNAc:betaGal beta-1,3-N-acetylglucosaminyltransferase 2)
- Birc2 (baculoviral IAP repeat-containing 2)
- Birc3 (baculoviral IAP repeat-containing 3)
- Cblb (Cbl proto-oncogene b)
- Ccr6 (C-C motif chemokine receptor 6)
- Cd274 (CD274 antigen)
- Cd276 (CD276 antigen)
- Cd5 (CD5 antigen)
- Cd59a (CD59a antigen)
- Cd74 (CD74 antigen (invariant polypeptide of major histocompatibility complex, class II antigen-associated))
- Cdkn1a (cyclin dependent kinase inhibitor 1A)
- Cdkn1b (cyclin dependent kinase inhibitor 1B)
- Chst3 (carbohydrate sulfotransferase 3)
- Cish (cytokine inducible SH2-containing protein)
- Dck (deoxycytidine kinase)
- Dgkz (diacylglycerol kinase zeta)
- Dtx1 (deltex 1, E3 ubiquitin ligase)
- Dusp4 (dual specificity phosphatase 4)
- E2f2 (E2F transcription factor 2)
- Eif2ak2 (eukaryotic translation initiation factor 2-alpha kinase 2)
- Elf4 (E74 like ETS transcription factor 4)
- Fasl (Fas ligand)
- Foxo3 (forkhead box O3)
- Foxp3 (forkhead box P3)
- Gadd45a (growth arrest and DNA-damage-inducible 45 alpha)
- Gadd45b (growth arrest and DNA-damage-inducible 45 beta)
- Gnai2 (G protein subunit alpha i2)
- Gpr132 (G protein-coupled receptor 132)
- Hsh2d (hematopoietic SH2 domain containing)
- Ifnb1 (interferon beta 1, fibroblast)
- Ikzf1 (IKAROS family zinc finger 1)
- Ikzf3 (IKAROS family zinc finger 3)
- Il12b (interleukin 12b)
- Il15ra (interleukin 15 receptor, alpha chain)
- Il2 (interleukin 2)
- Il27ra (interleukin 27 receptor, alpha)
- Itgax (integrin alpha X)
- Jund (jun D proto-oncogene, AP-1 transcription factor subunit)
- Laptm5 (lysosomal-associated protein transmembrane 5)
- Lat (linker for activation of T cells)
- Map3k2 (mitogen-activated protein kinase kinase kinase 2)
- Map3k8 (mitogen-activated protein kinase kinase kinase 8)
- Map4k1 (mitogen-activated protein kinase kinase kinase kinase 1)
- Mapk8 (mitogen-activated protein kinase 8)
- Marchf7 (membrane associated ring-CH-type finger 7)
- Mmp9 (matrix metallopeptidase 9)
- Mog (myelin oligodendrocyte glycoprotein)
- Mta2 (metastasis-associated gene family, member 2)
- Mxi1 (MAX interactor 1, dimerization protein)
- Ncoa3 (nuclear receptor coactivator 3)
- Ndfip1 (Nedd4 family interacting protein 1)
- Nfkb2 (nuclear factor of kappa light polypeptide gene enhancer in B cells 2, p49/p100)
- Nfkbia (nuclear factor of kappa light polypeptide gene enhancer in B cells inhibitor, alpha)
- Nup98 (nucleoporin 98)
- Pawr (pro-apoptotic WT1 regulator)
- Pip4k2c (phosphatidylinositol-5-phosphate 4-kinase, type II, gamma)
- Mbp (myelin basic protein)
- Ptpn22 (protein tyrosine phosphatase, non-receptor type 22 (lymphoid))
- Rassf5 (Ras association (RalGDS/AF-6) domain family member 5)
- Rhoh (ras homolog family member H)
- Rnf128 (ring finger protein 128)
- Sac3d1 (SAC3 domain containing 1)
- Samsn1 (SAM domain, SH3 domain and nuclear localization signals, 1)
- Sell (selectin, lymphocyte)
- Lat2 (linker for activation of T cells family, member 2)
- Sox13 (SRY (sex determining region Y)-box 13)
- Spta1 (spectrin alpha, erythrocytic 1)
- St8sia1 (ST8 alpha-N-acetyl-neuraminide alpha-2,8-sialyltransferase 1)
- Stk17b (serine/threonine kinase 17b (apoptosis-inducing))
- Stk4 (serine/threonine kinase 4)
- Tbc1d10c (TBC1 domain family, member 10c)
- Tespa1 (thymocyte expressed, positive selection associated 1)
- Themis (thymocyte selection associated)
- Tnfrsf14 (tumor necrosis factor receptor superfamily, member 14 (herpesvirus entry mediator))
- Tnfrsf18 (tumor necrosis factor receptor superfamily, member 18)
- Tnfrsf21 (tumor necrosis factor receptor superfamily, member 21)
- Tnfrsf9 (tumor necrosis factor receptor superfamily, member 9)
- Tnfsf13 (tumor necrosis factor (ligand) superfamily, member 13)
- Traf1 (TNF receptor-associated factor 1)
- Trim30a (tripartite motif-containing 30A)
- Tspan32 (tetraspanin 32)
- Txnip (thioredoxin interacting protein)
- Zbtb32 (zinc finger and BTB domain containing 32)
